# abnormal myoblast fusion

Organism: Mus musculus
Source: Mouse Genome Informatics, Mammalian Phenotype annotations of single-gene genotypes

any anomaly in the process in which non-proliferating myoblasts fuse to existing fibers or to myotubes to form new fibers; a myoblast is a mononucleate cell type that, by fusion with other myoblasts, gives rise to the myotubes that eventually develop into skeletal muscle fibers

Genes whose perturbation gives this phenotype (6):
- Tmem182 (transmembrane protein 182): Tmem182<em1Cya>/Tmem182<em1Cya> PMID:34427057
- Syisl (Synpo2 intron sense-overlapping lncRNA): Syisl<em1Bzuo>/Syisl<em1Bzuo> PMID:30279181
- Mymk (myomaker, myoblast fusion factor): Mymk<tm1e(KOMP)Wtsi>/Mymk<tm1e(KOMP)Wtsi> PMID:23868259
- Mymx (myomixer, myoblast fusion factor): Mymx<em1Shcs>/Mymx<em1Shcs> PMID:28569755
- Arhgap26 (Rho GTPase activating protein 26): Arhgap26<Gt(OST135790)Lex>/Arhgap26<Gt(OST135790)Lex> PMID:25019370
- Mapk14 (mitogen-activated protein kinase 14): Mapk14<tm1.1Lex>/Mapk14<tm1.1Lex> PMID:17304211

Identifier: MP:0030959
Parent terms: is a abnormal myotube differentiation
